Organism: Homo sapiens
Source: ChEA3 tissue library, lung
Content: genes co-expressed with the factor in samples of this tissue

Co-expressed genes (300):
CCDC92, CDIP1, RAB11B, SF3A1, PIP4K2A, AGPAT1, CNPPD1, ARMC7, R3HDM4, GPSM3, STIM1, LPAR5, DEDD, PRUNE1, DMTN, ATP2A3, WBP2, MT-ND1, TMEM39B, CAMTA2, DIAPH1, BIN2, SLA2, WIPF1, USP20,
PCIF1, ARAF, RASGRP2, ABTB1, MPL, ARL15, SLC38A12, PRR14, RP11-550F7.1, EPOR, SLC44A2, MINDY1, IKBKG, FYB1, RAB8A, STK40, XK, MFAP3L, GIPC3, UNK, MAPRE2, RELA, NAPA, PTPN18, ELOVL7,
GPR55, DAZAP2, FERMT3, RP3-370M22.8, SH3BGRL2, SLFN14, RPIA, CSK, CCND3, TRAPPC1, PRKAR2B, C11orf21, MOSPD3, RRM2P3, MAX, ZYX, TUBB1, FOXJ2, MIR1199, SELP, GP5, TRBV28, USB1, TPP1, GNG8,
HBQ1, P2RY12, STXBP2, SEPTIN6, RASA3, PLEKHA8P1, CYB5R1, RNF167, GP1BA, SNN, TLK1, EGF, CENPT, PRKCB, TSPAN2, SNAP23, SLC10A3, TSPAN18, RP11-142C4.5, PRIMPOL, RP11-578F21.9, ZBTB14, MADD, ARPC4, UCP2,
FLI1, AVPR1A, FAXDC2, ZNF185, SCAMP2, MPIG6B, RGS18, GLYATL1P1, WDR44, TBC1D13, GNAZ, CXCR2P1, GUCY1B1, TAF3, DAPP1, CLK3P2, GRAP2, TLR5, TCTA, SLC24A3, SLC18A2, RSPH14, ITGB3, F13A1, PCNP,
TAL1, LAT, CCNK, TRBV7-5, CTSA, LDLRAP1, AL078584.1, CYREN, ARHGDIB, TSPAN32, DUSP22, ACER2, LGALSL, HEATR9, OR2W3, P2RX1, CCL5, TMEM185A, ERICH1, MOB3C, ST3GAL3, ACCSL, CHRNA2, MEPCE, CD37,
ANK1, RHBDD1, MARCHF2, ABHD14B, TRIM40, CMTM5, TMEM50A, ST8SIA6, TBC1D25, AC006116.27, POPDC2, DOK1, CAVIN2, NCK2, CPNE5, PROSER1, RTN2, ELF1, ALOX12, VN1R110P, JAK3, DENND1C, PCBP1, HEMGN, RAB11A,
FRMD3, PSTPIP2, THEM5, OR2B6, GFI1B, SLC9A1, HACD4, AKIRIN2, RP11-798K23.5, E2F6P4, GNAO1, ARHGAP45, MED12L, RPA1, MICU1, NPRL3, SLC9A9, ITGA2B, WASF3, KIF2A, AC006116.22, RNF38, OSTF1, PDK2, OST4,
ANKRD55, GASK1A, PF4, TPT1P4, CNST, MED16, RGS6, NIFKP3, PTGS1, MYOM1, PXT1, BRD3, EFHC2, PGBD4P1, TM6SF1, RP11-142C4.4, CDH20, TXNL4B, MORC1, CASP2, YPEL5, AC093616.4, PPBPP2, AC007906.1, SVIP,
RP11-1180F24.1, EHD1, PPP1R18, PARVB, BEND2, TRIM58, SLC35A4, AKAP19, CAP1, GLYATL1P2, DYTN, CTD-3214H19.16, PCP2, SSX2IP, PVALB, NT5M, PYCR2, MLC1, MTURN, CCDC175, TMEM140, CCDC97, METTL21EP, SPPL3, LAMTOR1,
CIDECP1, KIF28P, VSIR, DNM3, RAB37, NFE2, NCBP2L, LY6G6E, H1-6, LIMS1, CD226, ETFRF1, DDX11L2, PLEK, MIGA2, PABIR2, CTC-435M10.3, RAB1B, TMEM71, H2BC16P, DDX11L1, CRBN, ZNF438, SCFD2, GPR137,
DCK, GAS2L1, ARHGAP6, GATA1, ZBTB49, POLR3GL, MARCHF8, RUFY1, SUSD3, ASS1P1, INKA1, IPCEF1, BICRAL, CALM3, PRKACB, MBNL1, TNNC2, SCGB1C1, GPATCH8, ZMYND12, OR2B2, RAB7A, LUC7L2, PRKCQ, SPNS3

Transcription factor: SP2 (Sp2 transcription factor)
